DNA end binding
Macaca mulatta, Gene Ontology annotations

Binding to DNA ends exposed by the creation of double-strand breaks (DSBs).

Identifier: GO:0045027
Parent terms: is a DNA binding
Aspect: molecular function
Evidence codes: IBA biological aspect of ancestor; IEA electronic annotation

Genes annotated directly (3):
- XRCC5 (X-ray repair cross complementing 5): enables, IEA
- XRCC6 (X-ray repair cross complementing 6): contributes to, IEA
- NHEJ1 (non-homologous end joining factor 1): enables, IBA; IEA
